Organism: Homo sapiens
Source: Enrichr library GTEx Tissues V8 2023
Set type: genes expressed above or below average in a tissue or tissue sample
Resource: https://gtexportal.org/home/

Up-regulated or higher (100):
- ZIC1 (Zic family zinc finger 1)
- BARHL2 (BarH like homeobox 2)
- PAK5 (p21 (RAC1) activated kinase 5)
- ZBTB18 (zinc finger and BTB domain containing 18)
- EN2 (engrailed homeobox 2)
- NRXN3 (neurexin 3)
- CBLN1 (cerebellin 1 precursor)
- ZFYVE28 (zinc finger FYVE-type containing 28)
- PAX6 (paired box 6)
- TLX3 (T cell leukemia homeobox 3)
- ANKRD18B (ankyrin repeat domain 18B)
- ZIC4 (Zic family zinc finger 4)
- SLC8A2 (solute carrier family 8 member A2)
- KCND2 (potassium voltage-gated channel subfamily D member 2)
- TNFRSF25 (TNF receptor superfamily member 25)
- FSTL5 (follistatin like 5)
- ZIC2 (Zic family zinc finger 2)
- IGLON5 (IgLON family member 5)
- TMC2 (transmembrane channel like 2)
- ZNF382 (zinc finger protein 382)
- DIRAS2 (DIRAS family GTPase 2)
- FLT3 (fms related receptor tyrosine kinase 3)
- ZIC3 (Zic family zinc finger 3)
- CDH15 (cadherin 15)
- GABRA6 (gamma-aminobutyric acid type A receptor subunit alpha6)
- FGF17 (fibroblast growth factor 17)
- PCDHGC4 (protocadherin gamma subfamily C, 4)
- SLC6A7 (solute carrier family 6 member 7)
- GABRD (gamma-aminobutyric acid type A receptor subunit delta)
- SRRM3 (serine/arginine repetitive matrix 3)
- ETV1 (ETS variant transcription factor 1)
- TMEM145 (transmembrane protein 145)
- OTX2 (orthodenticle homeobox 2)
- SHISA8 (shisa family member 8)
- MDGA1 (MAM domain containing glycosylphosphatidylinositol anchor 1)
- RHBDL1 (rhomboid like 1)
- SHF (Src homology 2 domain containing F)
- CACNA1A (calcium voltage-gated channel subunit alpha1 A)
- CCDC175 (coiled-coil domain containing 175)
- CA10 (carbonic anhydrase 10 (inactive))
- MAB21L1 (mab-21 like 1)
- MYT1 (myelin transcription factor 1)
- ZIC5 (Zic family zinc finger 5)
- COL13A1 (collagen type XIII alpha 1 chain)
- PLGLB1 (plasminogen like B1)
- UNCX (UNC homeobox)
- RELN (reelin)
- NEUROD2 (neuronal differentiation 2)
- NBPF20 (NBPF member 20)
- FAM131C (family with sequence similarity 131 member C)
- RBFOX3 (RNA binding fox-1 homolog 3)
- SLC35F4 (solute carrier family 35 member F4)
- SRRM4 (serine/arginine repetitive matrix 4)
- NEUROD1 (neuronal differentiation 1)
- AMER3 (APC membrane recruitment protein 3)
- AKAIN1 (A-kinase anchor inhibitor 1)
- LHX1 (LIM homeobox 1)
- SYT4 (synaptotagmin 4)
- KCNC1 (potassium voltage-gated channel subfamily C member 1)
- KCNK9 (potassium two pore domain channel subfamily K member 9)
- ALS2 (alsin Rho guanine nucleotide exchange factor ALS2)
- CNPY1 (canopy FGF signaling regulator 1)
- DISP2 (dispatched RND transporter family member 2)
- PLK5 (polo like kinase 5 (inactive))
- CHD7 (chromodomain helicase DNA binding protein 7)
- SYT2 (synaptotagmin 2)
- GRIK2 (glutamate ionotropic receptor kainate type subunit 2)
- TMEM178A (transmembrane protein 178A)
- CAMK4 (calcium/calmodulin dependent protein kinase IV)
- MTCL1 (microtubule crosslinking factor 1)
- TUBA8 (tubulin alpha 8)
- TMEM266 (transmembrane protein 266)
- PRR35 (proline rich 35)
- STRC (stereocilin)
- BARHL1 (BarH like homeobox 1)
- EPB41 (erythrocyte membrane protein band 4.1)
- NKX6-3 (NK6 homeobox 3)
- SCN2A (sodium voltage-gated channel alpha subunit 2)
- TFAP2E (transcription factor AP-2 epsilon)
- PKIB (cAMP-dependent protein kinase inhibitor beta)
- ADAM22 (ADAM metallopeptidase domain 22)
- VSX1 (visual system homeobox 1)
- TIAM1 (TIAM Rac1 associated GEF 1)
- GPR83 (G protein-coupled receptor 83)
- RAB26 (RAB26, member RAS oncogene family)
- CBLN3 (cerebellin 3 precursor)
- NPFFR1 (neuropeptide FF receptor 1)
- CHN2 (chimerin 2)
- GLCE (glucuronic acid epimerase)
- BRICD5 (BRICHOS domain containing 5)
- UBAP1L (ubiquitin associated protein 1 like)
- CKMT1B (creatine kinase, mitochondrial 1B)
- PPFIA4 (PPFI scaffold protein A4)
- KIF25 (kinesin family member 25)
- GRM4 (glutamate metabotropic receptor 4)
- VWC2 (von Willebrand factor C domain containing 2)
- CRTAM (cytotoxic and regulatory T cell molecule)
- ZNF521 (zinc finger protein 521)
- SLC22A31 (solute carrier family 22 member 31)
- FGF9 (fibroblast growth factor 9)

Set: Brain - Cerebellar Hemisphere Male 70-79
